Macrophage, Decidua
Homo sapiens, CellMarker 2.0

Cell Ontology: CL:0000235
Papers: The Immune Atlas of Human Deciduas With Unexplained Recurrent Pregnancy Loss. Frontiers in immunology 2021 (PMID 34168655)
Tissue: Decidua
Condition: normal

Marker genes (11):
- C1QA (complement C1q A chain): experiment (PMID 34168655)
- CCL3 (C-C motif chemokine ligand 3): experiment (PMID 34168655)
- EGR2 (early growth response 2): experiment (PMID 34168655)
- FCGR3A (Fc gamma receptor IIIa): experiment (PMID 34168655)
- FOLR2 (folate receptor beta): experiment (PMID 34168655)
- HAMP (hepcidin antimicrobial peptide): experiment (PMID 34168655)
- KLF2 (KLF transcription factor 2): experiment (PMID 34168655)
- MS4A7 (membrane spanning 4-domains A7): experiment (PMID 34168655)
- PLTP (phospholipid transfer protein): experiment (PMID 34168655)
- SELENOP (selenoprotein P): reported as SEPP1; experiment (PMID 34168655)
- VSIG4 (V-set and immunoglobulin domain containing 4): experiment (PMID 34168655)
